PMC8335898-12864 2021 7904 MOESM12 ESM.xlsx-down Fts1 Vs Fs1-Unnamed 7
Homo sapiens, Enrichr library Rummagene signatures

Study: PMC8335898
Set type: gene sets mined from supplementary tables of open-access papers
Resource: https://rummagene.com/

Labelled down (98):
JMJD7-PLA2G4B, EPN3, SSBP2, LMO1, MRAS, DNAH17, CTSC, HOXB13, CACNG8, MPPED1, PLPPR1, ESF1, OTOG, FAM117A, GIT1, AGAP3, LAX1, SLC35H1, RASIP1, CNOT6L, LAMP2, CACNA1B, PXYLP1, ARSI, SDCBP2,
LMNB1, TMEM52B, RAB40AL, PABPN1, PRICKLE2, CINP, METTL21C, ADAM10, PLA2G4B, MATN2, ANTXR1, GABRA2, ZNF770, MBOAT7, ACHE, TMEM38A, MAPK8IP2, SELENOI, RAD52, ZAP70, FOXA3, ACSL3, NNT, ELP5, FOXE3,
GIPC1, NELFB, GABRA3, MUS81, SNX12, FIBCD1, APEH, CHGA, GNG10, WNT9A, LSP1, ABCB7, ACOT12, MRC2, ZSWIM9, RAB40A, TRIM3, GABBR1, RNF39, TPBG, SHROOM1, TMEM182, DCK, CNRIP1, GRB14,
CMKLR1, MLLT6, B4GALNT4, TAGAP, CUL1, IRF3, KRT1, MRGBP, CLIC6, MOB3A, ID1, SSC5D, SAMHD1, SHISA7, CACNG7, DISP1, USP5, ICAM2, LTBP4, ANO5, CFAP46, RAB40B, OGFOD2
